Gene list: hsa-miR-4263
Species: Homo sapiens
Database: Harmonizome dataset TargetScan Predicted Nonconserved microRNA Targets
Link: http://www.targetscan.org/cgi-bin/targetscan/vert_70/targetscan.cgi?mirg=hsa-miR-4263
Set type: microRNA
Association: target gene-microRNA associations predicted using nonconserved miRNA seed sequences
Measurement: association by computational motif search

Genes (718):
ING3, COX18, CXCL13, ABCA10, ASCC3, HRH4, EMB, ELF3, ADGB, MTFR2, AK7, ZNF620, MRE11, MTRF1L, PIGB, ACP3, MRPL35, WDR3, DMC1, KRT40, CFAP97, FBXL17, PPP2R2A, MTF2, ABCD3,
EBPL, PIGT, LETM2, NAPEPLD, P4HA1, ZNF709, PNPT1, ATE1, PDE8B, FUS, MAGEA1, LY75, DAZL, BRD7, BTBD9, MXRA7, RPGRIP1L, ADRB2, SMURF2, KIF25, HECTD2, UBE2NL, ZNF302, POGLUT3, CSNK1G3,
PLEKHH1, POPDC1, BCOR, PAPOLG, CEACAM7, SH3YL1, GOLGA8A, GPR171, GOLGA8B, RIOX1, ADAR, HFM1, ZNF33A, CPA5, SLC35G1, TAF1B, DENND5A, GON7, BEND3, PSPH, CMTM6, CEP97, ATP6V1G1, TATDN3, CHRFAM7A,
PCNA, LRRC2, NCAPG, CNEP1R1, GPR88, ZNF181, KLHL1, VSIG10, MASP1, RAB29, CHAC2, ARHGAP42, SYT13, GOLGA6C, PARP1, METTL4, NARS2, PABPC5, CDH8, DISC1, TTC33, HDAC9, ANKRD65, MOXD1, KAT2B,
MAGEB4, DAPP1, POSTN, TDRD1, SH2D1B, HPS5, PML, ABCC4, RLN2, PARP9, SGO1, ARL13A, CD200R1, EPHA5, TEX12, MARCHF8, ZNF33B, CRIPTO, IDI1, CEP55, ADAM17, FAM161B, KCNA1, ERI1, UPRT,
PANK1, KATNAL2, USP48, JARID2, FBXO4, PAICS, PRKG2, SRP9, DPYS, VCPIP1, LOC100130451, BLOC1S5, ATP11C, PDLIM5, TM4SF4, THAP9, ARL14, ACSM3, CD302, PIK3AP1, MACC1, ZNF761, NET1, ST8SIA4, SETDB2,
REDIC1, LPP, TRAF5, LGALSL, SEMA3D, LY75-CD302, KRTAP4-12, CEP57L1, GJA3, TSPO2, TLCD4, SUPT7L, FGF12, SERAC1, SYCP2, ASCL4, PCCB, PCSK5, RANBP3L, ZNF624, SLC25A31, PRKD1, ZNF195, CERK, C3orf38,
ERICH3, GCSH, RFFL, ALDH1B1, GALNT14, ANKRD34B, FCGR2A, ARG1, TJAP1, UBIAD1, MDH1B, ZNF714, UTS2, CARD16, RGS20, GUF1, RBM44, TMPO, NR1D2, GPAT3, TMEM263, OPRPN, NUDCD1, GK, ANKRD30B,
ZNF92, TMEM235, TMEM223, GOLGA6L9, CCDC83, GTPBP10, CCDC144NL, ITGB3, USP50, SRSF3, CARF, EIF2AK3, PGM2, ZNF770, FCGR2C, ZNF776, PROSER2, LEAP2, TRIM36, PPP2R1B, EOGT, KRABD4, ADAM10, NEK6, ZNG1A,
RAD51AP1, ZNG1F, CLMP, MIGA1, MCMDC2, DCUN1D1, TRPC3, NT5DC1, C17orf100, ZNG1C, ZNG1B, FABP2, GJA1, HEATR3, PZP, ANKRD55, CHCHD7, CHURC1, GREM2, RBM18, OXER1, MPDU1, C1orf87, EIF1AY, VRTN,
CENPU, CCDC89, TMC7, ISL1, CCDC152, DEF6, ZNG1E, PRR23C, FPGT-TNNI3K, ZMYM4, LRRC19, ZNF813, FAM220A, ZC2HC1B, ZNF280C, HOOK1, ZNF681, IPMK, ZNF217, TIGD3, FBXO22, OSBPL8, TRIM22, SAA2, L3MBTL1,
CCDC148, AMTN, FAM241A, PELO, PLIN5, SPART, SYTL2, TNNI3K, KCTD16, ANKUB1, DSEL, OLFM3, NIP7, SNX10, UMODL1, SLC10A1, PHLDA1, MPIG6B, DZIP3, FEM1C, ELMOD1, TEC, LMBRD2, BEST3, PIKFYVE,
MAPK6, ZNF678, ERICH5, ASB17, RIC8A, RYK, SLC16A10, HENMT1, SYNJ2BP, IFNAR1, LRP11, APCDD1, A1CF, BCL11A, UTP3, SEMA3E, DNTTIP2, THAP1, ZNF606, MFAP3, RAB7A, COL17A1, LATS2, SPOCK3, PGRMC1,
ACBD7, STAG3L4, CIMIP6, CERS6, FLJ45513, GPR148, FBXL20, SLC25A16, DNAJA3, CRIM1, ZNF518A, OPALIN, RAD18, BMPR1B, CAB39, IMPA1, FANCD2, ZNF273, LINC01465, C10orf88, ZRANB1, LCMT2, ZNF691, MCPH1, PTPRC,
UNC93A, FAM185A, ZNF549, BANK1, TFDP2, ACADM, SSX3, LANCL1, SHISA3, TAF5L, EFCAB3, PHTF2, KCNT2, ZNF621, RANBP17, DCLK1, LPAR5, HSD17B4, SSX2B, MED9, EARS2, NSUN3, SAMHD1, CENPF, TXNDC17,
GABRG1, SMAD5, TM2D3, SZT2, SSX2, RNFT2, LAMP2, LONP2, ZNF25, FADS1, PARP8, SNAP29, NIPAL3, CAMK2G, SDCBP, CLIC5, SEMA3G, MSL3, TMEM209, SLC60A1, CLU, CHURC1-FNTB, HUWE1, GHITM, FOXN2,
TMEM168, FBXO39, THAP5, GPR83, PLA2G4D, TBX19, TMC5, FRMD4B, AK2, MRPS14, LINC01600, ANGEL2, CLVS1, FRS2, GP5, CCN4, GABRG2, RNF7, ZNF322, SECISBP2, ETNK1, ALG13, PSAPL1, PIGM, TRAK1,
KCNQ3, MAPKAPK2, MSR1, TMEM135, SLC45A2, RALA, ADAM28, UBE2J2, MEAK7, ZNF322P1, CFAP44, FNTB, AADAC, CLDN1, VXN, TMEM236, DCAF4L2, RSRC2, SH3GL2, NEK1, TMEM186, EXD2, CDC50A, OAS2, SERPIND1,
PLEKHS1, CARD10, CT55, SLC46A3, FSHB, LTBP2, SETD2, ST20-MTHFS, GRM1, SH3GL1, SOAT1, THNSL1, AKAP6, PEX13, GFM1, XIAP, ZNF737, VAMP3, F2RL1, CA10, PRR3, DNM3, SMG1, XKR4, FANCC,
NDUFA9, OSGEPL1, POGK, HRNR, MMP2, IMP3, GINS3, LPA, STK38L, NUDT10, RAPGEF6, MTHFS, DTNA, ZNF212, CLN5, STK17A, GZF1, NSF, VPS41, DNM1L, ZBTB12, GNAI1, GLCCI1, BNIP2, TCF24,
NRIP3, UGT2A3, RBL2, TMED7, EMC8, UBE2H, TFB2M, STRN, AFG2A, B2M, ACAD11, FLVCR1, C5orf47, ZP4, SMIM15, RAD50, PTGER3, DRD5, CFAP263, CHD5, CDYL, PDK3, NMT2, ZFAND1, ITGB1BP2,
MTCL1, LUZP2, DCLK2, PDCD1LG2, DES, CYP19A1, SLF1, HCAR1, TXNDC5, IFT38, VAPB, NIPSNAP1, SPATA13, USP30, SBK1, SPTLC1, ZNF234, NRAS, MAGEA12, GSTM2, GATM, TNF, VEZT, LCORL, GABRB2,
COX19, KIAA0586, PPP1R2, PRKAR1A, ERMN, C17orf75, ARIH2, SETDB1, KIFAP3, RNF38, CCDC90B, LRRIQ3, LAMTOR3, B3GNT5, PIMREG, RTTN, OPRM1, LRRC15, MIMS1, TOMM70, TNFAIP3, HOXA3, ELOVL5, FNBP1, ODR4,
GNE, FAM13A, ARB2A, DGAT2L6, IRAK3, SCARB2, SACK1A, PID1, ZBTB9, HMGCLL1, SENP6, EIF2AK1, ZNF420, ELK4, KCNE2, LARP4, DENND11, GMFB, CISD2, ENKUR, C8orf88, LGR4, ADAT2, ZNF670, SYNPR,
USP1, TM4SF18, NAP1L4, FZD8, RSL24D1, MRTO4, TC2N, PAQR8, FAM217B, TUBGCP3, ARFGEF1, FAM135B, ARLN, MAN1A1, PELI1, ZNF3, DSC1, MAPK1, KLF6, RPS23, KLHL4, AKR7A2, MINAR1, SLC6A16, EFCAB13,
AQP4, OXCT1, BMP2, MICU3, CD36, HOXB3, TPH1, TMEM167A, FGF2, DAP, KDM5C, ZNF280D, PTPRO, HBS1L, KCNMB4, HSPH1, SLFN13, GLIS3, ZNF571, USP38, TENT5D, FGL2, BDP1, NCKAP5, NFXL1,
CBR4, HACD1, LIN52, TMTC3, SHMT2, CD1D, PPFIBP1, PLOD2, KIFBP, IST1, CD4, SLC9C1, CFL2, SLCO4C1, SLC71A1, MGARP, GDAP2, ZMAT2, PKIB, TPD52, TRIM33, CEP68, SACK1D, ZNF662, ADAMTS4,
H1-4, ZNF506, CAPN2, CD1B, TRIM4, SLC30A4, ASPH, SI, PLPP5, ALMS1, MPP7, PAK2, TTC7B, FRZB, VAX1, ZNFX1, PRKCI, MYOZ2, DNAH9, ONECUT2, SEMA3A, PDGFRA, PDGFD, TAFA1, NUTM2D,
PAF1, PCDHB12, ELK3, DDHD2, TAF1D, PRPF40A, TBC1D5, CTTNBP2NL, NHLH1, ITSN1, H2BW1, MEFV, LIMD1, AFDN, PCDHA9, SAXO1, WDR33, DDX5
